Organism: Sus scrofa
Source: Gene Ontology annotations
Aspect: biological process
Evidence codes: IEA electronic annotation

Genes annotated directly (1):
- ADA (adenosine deaminase): involved in, IEA

GO term: negative regulation of adenosine receptor signaling pathway
Any process that stops, prevents, or reduces the frequency, rate or extent of the adenosine receptor signaling pathway. The adenosine receptor pathway is the series of molecular signals generated as a consequence of an adenosine receptor binding to one of its physiological ligands.
Identifier: GO:0060169
Synonyms: negative regulation of adenosine receptor signalling pathway
Parent terms: is a negative regulation of G protein-coupled receptor signaling pathway; is a regulation of adenosine receptor signaling pathway
Regulates: negatively regulates G protein-coupled adenosine receptor signaling pathway
